Organism: Homo sapiens
Source: Enrichr library lncHUB lncRNA Co-Expression
Set type: genes whose expression correlates most with the named gene across public RNA-seq samples
Resource: https://amp.pharm.mssm.edu/lnchub/

Genes (100):
- ACTL6B (actin like 6B)
- ADGRB2 (adhesion G protein-coupled receptor B2)
- AP3B2 (adaptor related protein complex 3 subunit beta 2)
- APBB1 (amyloid beta precursor protein binding family B member 1)
- ASIC4 (acid sensing ion channel subunit family member 4)
- ASTN1 (astrotactin 1)
- ATCAY (ATCAY kinesin light chain interacting caytaxin)
- ATP6V1G2 (ATPase H+ transporting V1 subunit G2)
- B4GAT1 (beta-1,4-glucuronyltransferase 1)
- BEX1 (brain expressed X-linked 1)
- BMERB1 (bMERB domain containing 1)
- BRSK2 (BR serine/threonine kinase 2)
- C14orf132 (chromosome 14 open reading frame 132)
- C1QL1 (complement C1q like 1)
- CADPS (calcium dependent secretion activator)
- CAMK2N2 (calcium/calmodulin dependent protein kinase II inhibitor 2)
- CARMIL3 (capping protein regulator and myosin 1 linker 3)
- CDS2 (CDP-diacylglycerol synthase 2)
- CELF3 (CUGBP Elav-like family member 3)
- CEND1 (cell cycle exit and neuronal differentiation 1)
- CHRNB2 (cholinergic receptor nicotinic beta 2 subunit)
- CLASP2 (cytoplasmic linker associated protein 2)
- CLIP3 (CAP-Gly domain containing linker protein 3)
- CRMP1 (collapsin response mediator protein 1)
- DNER (delta/notch like EGF repeat containing)
- DPP6 (dipeptidyl peptidase like 6)
- EFR3B (EFR3 homolog B)
- ELAVL4 (ELAV like RNA binding protein 4)
- ENO2 (enolase 2)
- FAM171B (family with sequence similarity 171 member B)
- FAM181B (family with sequence similarity 181 member B)
- FAM219A (family with sequence similarity 219 member A)
- FBLL1 (fibrillarin like rRNA 2'-O-methyltransferase 1)
- FRMPD3 (FERM and PDZ domain containing 3)
- FXYD6 (FXYD domain containing ion transport regulator 6)
- GDAP1L1 (ganglioside induced differentiation associated protein 1 like 1)
- GDI1 (GDP dissociation inhibitor 1)
- GNAO1 (G protein subunit alpha o1)
- GPR158 (G protein-coupled receptor 158)
- GPR162 (G protein-coupled receptor 162)
- IGSF21 (immunoglobin superfamily member 21)
- JPH4 (junctophilin 4)
- KCNH1 (potassium voltage-gated channel subfamily H member 1)
- KCNQ2 (potassium voltage-gated channel subfamily Q member 2)
- KIF3A (kinesin family member 3A)
- KIF3C (kinesin family member 3C)
- KIFAP3 (kinesin associated protein 3)
- LASP1NB (LASP1 neighbor)
- LHFPL4 (LHFPL tetraspan subfamily member 4)
- LRRC4C (leucine rich repeat containing 4C)
- MAP1A (microtubule associated protein 1A)
- MAPK8IP1 (mitogen-activated protein kinase 8 interacting protein 1)
- MAPK8IP2 (mitogen-activated protein kinase 8 interacting protein 2)
- MAPT (microtubule associated protein tau)
- MAST1 (microtubule associated serine/threonine kinase 1)
- MLLT11 (MLLT11 transcription factor 7 cofactor)
- MPP2 (MAGUK p55 scaffold protein 2)
- NALCN (sodium leak channel, non-selective)
- NALF1 (NALCN channel auxiliary factor 1)
- NAP1L3 (nucleosome assembly protein 1 like 3)
- NAP1L5 (nucleosome assembly protein 1 like 5)
- NCAM1 (neural cell adhesion molecule 1)
- NCAM2 (neural cell adhesion molecule 2)
- NECAP1 (NECAP endocytosis associated 1)
- NIM1K (NIM1 serine/threonine protein kinase)
- NKIRAS1 (NFKB inhibitor interacting Ras like 1)
- NSG2 (neuronal vesicle trafficking associated 2)
- NYAP1 (neuronal tyrosine phosphorylated phosphoinositide-3-kinase adaptor 1)
- PDZD4 (PDZ domain containing 4)
- PIANP (PILR alpha associated neural protein)
- PNMA1 (PNMA family member 1)
- QDPR (quinoid dihydropteridine reductase)
- RAB39B (RAB39B, member RAS oncogene family)
- REEP2 (receptor accessory protein 2)
- RIPPLY2 (ripply transcriptional repressor 2)
- RNF112 (ring finger protein 112)
- RUFY3 (RUN and FYVE domain containing 3)
- RUNDC3A (RUN domain containing 3A)
- SCAMP5 (secretory carrier membrane protein 5)
- SCG3 (secretogranin III)
- SCN3B (sodium voltage-gated channel beta subunit 3)
- SCRT1 (scratch family transcriptional repressor 1)
- SEPTIN3 (septin 3)
- SERP2 (stress associated endoplasmic reticulum protein family member 2)
- SLC22A17 (solute carrier family 22 member 17)
- SLC8A3 (solute carrier family 8 member A3)
- SMIM45 (small integral membrane protein 45)
- SNAP91 (synaptosome associated protein 91)
- SV2A (synaptic vesicle glycoprotein 2A)
- TCEAL2 (transcription elongation factor A like 2)
- TCEAL5 (transcription elongation factor A like 5)
- TCEAL6 (transcription elongation factor A like 6)
- TERF2IP (TERF2 interacting protein)
- TLCD3B (TLC domain containing 3B)
- TMEM59L (transmembrane protein 59 like)
- TTBK1 (tau tubulin kinase 1)
- UNC79 (unc-79 subunit of NALCN channel complex)
- UNC80 (unc-80 subunit of NALCN channel complex)
- YPEL4 (yippee like 4)
- ZNF25 (zinc finger protein 25)

Set: KCNH1-IT1
